Transcription factor: AT2G03500 (part 4 of 4)
Species: Arabidopsis thaliana
Database: AGRIS AtRegNet

DAP-seq targets, PMID 27203113, continued:
ATML1, ATMND1, ATMRK1, ATMS1, AtMT4b, ATMYC1, AtNug2, ATOEP16-2, ATP-PRT2, ATPC1, ATPC2, ATPMEPCRC, ATR, ATR1, ATR2, ATRER1A, ATRER1C1, ATRZ-1A, AtRZ-1c, ATS1, ATS9, ATSAC1, ATSAC1B, AtSec20, ATSLY1,
ATSPO11-1, ATSPS4F, ATSYTF, ATU2AF35A, ATUBC2-1, ATX1, ATXR6, ATZW10, AUF1, AUF2, AUG3, AUG4, AUG5, AUG7, AUL1, AUX1, AVP1, AXR3, AZG2, B ALPHA, B120, B160, B70, B73, BAC2,
BAG1, BAG3, BAM1, BAM3, BAM7, BARD1, BAS1, BASS2, BAT5, BBD1, BBX10, BBX12, BBX21, BCA6, BCAT-1, BCAT-2, BCAT3, BCDH BETA1, BDG1, BEE3, BEH2, BEH4, BEL1, BEN1, BETA-TIP,
BETA-VPE, BFT, BG3, BGAL12, BGAL16, BGAL4, BGLU1, BGLU15, BGLU16, BGLU17, BGLU18, BGLU24, BGLU28, BGLU36, BGLU41, BGLU43, BGLU44, bHLH071, BHLH100, BIG, BIM2, BIM3, BIP1, BIP2, BLH1,
BLH2, BLH4, BLH5, BLH7, BLH8, BLOS2, BMY3, BON1, BOP2, BOR1, BOU, BPC2, BPC7, BPM5, BR6OX2, BRC1, BRCC36A, BRCC36B, BRD4, BRG1, BRG2, BRH1, BRI1, BRIZ2, BRL1,
BRL2, BRM, BRU6, BRX-LIKE3, BSK1, BSL1, BSL2, BSL3, BSMT1, BST1, BT1, BT3, BT5, BTI3, BTR1L, BUB3.1, BUD2, BZIP17, bZIP2, BZIP25, BZIP27, BZIP28, bZIP3, bZIP4, bZIP42,
bZIP44, BZIP49, bZIP5, BZIP53, BZIP61, bZIP7, bZIP70, bZIP75, BZO2H1, BZR1, c-NAD-MDH1, c-NAD-MDH3, C4H, CAB1, CAC2, CAD1, CAF1, CAF1b, CAF2, CALS5, CAM1, CAM4, CAM6, CAM7, CAM8,
Cand1, Cand3, Cand7, CARB, CaS, CAS1, CASP2, CASP5, CAT3, CAT4, CAT5, CAT6, CAT7, CAT8, CAX1, CAX2, CAX3, CAX4, CAX7, CB5-A, CB5-C, CB5-E, CBF2, CBF4, CBL1,
CBL2, CBL5, CBL9, CBP20, CBP60G, CBSX6, CCA1, CCB4, CCC1, CCD8, CCR1, CCR2, CCR3, CCS52A2, CCT1, CCT2, CCX4, CDC20.2, CDC20.4, CDC45, CDC48, CDC48B, CDC48C, CDEF1, CDKB2;2,
CDKC2, CDPK6, CDS2, CDSP32, CDT1B, CEN2, CENP-C, CEP2, CER10, CER4, CER7, CER9, CERK1, CES, CESA10, CESA2, CESA6, CFM2, CGLD27, CHAT, ChiC, CHL, CHL-CPN10, CHLI1, CHLM,
CHR17, CHR4, CHR42, CHR5, CHR8, CHUP1, CHX14, CHX17, CHX18, CHX26, CHX4, CHX6A, CIA2, CIB5, cICDH, CID10, CID4, CID5, CID6, CIL, CINV1, CINV2, CIP111, CIP7, CIPK1,
CIPK12, CIPK15, CIPK16, CIPK18, CIPK19, CIPK20, CIPK22, CIPK23, CIPK3, CIPK5, CIPK7, CIPK9, CK1, CKB3, CKB4, CKI1, ckl12, CKL13, CKL2, CKL6, CKS, CKX1, CKX3, CKX7, CLASP,
CLC-B, CLC-C, CLC-D, CLC2, CLE1, CLE13, CLE16, CLE17, CLE2, CLE25, CLE26, CLE27, CLE3, CLE45, CLE7, CLH2, CLL2, CLO4, CLPB2, CLPB3, CLPC1, CLPP5, CLPR4, CLPX, CLT1,
CLT2, CLUB, CLV1, CLV3, CM2, CM3, CML23, CML30, CMPG2, CMT2, CMT3, CNBT1, CNGC1, CNGC12, CNGC13, CNGC14, CNGC15, CNGC17, CNGC6, CNGC7, CNX7, COBL1, COBL11, COBL6, COBL7,
COI1, COL1, COL2, COL4, COL5, COR413IM1, COX10, COX6B, CP1, CP33, CPD, CPI1, CPK14, CPK17, CPK18, CPK21, CPK26, CPK27, CPK30, CPK31, CPK9, CPL1, CPL2, CPL3, Cpn60alpha2,
CPSF100, CPSF160, cPT6, CPUORF47, CR88, CRC, CRCK1, CRCK2, CRD1, CRF1, CRF10, CRF3, CRF4, CRF8, CRK, CRK10, CRK12, CRK15, CRK2, CRK20, CRK23, CRK27, CRK29, CRK3, CRK33,
CRK34, CRK38, CRK6, CRK7, CRLK1, CRLK2, CRN, CRR28, CRR3, CRR42, CRR7, CRSH, CRT1a, CRT1b, CRT3, CRY1, CRY2, CRY3, CSD2, CSDP1, CSI1, CSLA03, CSLB06, CSLC04, CSLC12,
CSLC5, CSLD2, CSLD6, CSLG3, CSN5A, CSN6A, CSN6B, CSR1, CSY1, CTEXP, CTF2A, CTF7, CUC3, CUL1, CUL4, CVL1, CVP2, CW14, CW7, CW9, cwINV4, CXE16, CXE5, CXIP1, CXIP2,
CYC3B, CYCA1;1, CYCA2;1, CYCA3;3, CYCB1;5, CYCD3;1, CYCD5;1, CYCD6;1, CYCP3;2, CYCP4;2, CYCT1;4, CYL1, CYP5, CYP51G1, CYP702A6, CYP704A1, CYP704A2, CYP705A16, CYP705A18, CYP705A2, CYP705A24, CYP705A25, CYP705A28, CYP705A30, CYP705A33,
CYP705A6, CYP705A9, CYP706A1, CYP707A2, CYP707A3, CYP707A4, CYP708A1, CYP708A2, CYP708A3, CYP709B1, CYP709B2, CYP709B3, CYP711A1, CYP712A2, CYP71A12, CYP71A20, CYP71A27, CYP71B18, CYP71B2, CYP71B25, CYP71B27, CYP71B28, CYP71B34, CYP71B35, CYP71B37,
CYP71B4, CYP71B6, CYP71B8, CYP721A1, CYP72A9, CYP735A2, CYP78A10, CYP78A5, CYP78A7, CYP78A9, CYP79C1, CYP82F1, CYP84A4, CYP86A2, CYP86A7, CYP86A8, CYP86B1, CYP86C3, CYP87A2, CYP89A3, CYP89A7, CYP91A2, CYP93D1, CYP94B1, CYP94C1,
CYP96A10, CYP96A12, CYP96A15, CYP96A3, CYP96A4, CYS1, CYT1, CYTC-2, CYTC6A, D27, D6PK, D6PKL1, DA1, DAC, DAD1, DAN1, DAR3, DAU1, DAW1, DAZ2, DCF, DCL1, DCL3, DCL4, DCP1,
DD46, DDB1B, DDF1, ddf2, DEG14, DEG15, DEG7, DEG8, DEK1, DEL3, delta-ADR, DER1, DER2.2, DET3, DEX1, DFB, DFD, DFL1, DFO, DG1, DGAT2, DGD1, DGD2, DGK3, DGK4,
DGK5, DGK7, DGL, DGS1, DHDPS2, DHS, DHS1, DIC3, DIM1A, DIP2, DIS1, DIS2, DLAH, DMC1, DML1, DML2, DMR6, DMS11, DMS3, DNF, DNMT2, DOF2, DOF2.4, DOF6, DOGT1,
DOT2, DOT4, DPBF2, DPL1, DRD1, DREB19, DREB1A, DREB2B, DREB2C, DRL1, DRP3B, DRP5A, DRT100, DSS1(I), DSS1(V), DTX1, DUF7, DUR3, DWA1, DWA3, DWF4, DXPS3, DXR, DYW1, E1 ALPHA,
E13L3, EBF1, EC1.5, ECA1, ECH2, ECR1, ECS1, ECT5, ECT6, ECT7, ECT8, EDA12, EDA16, EDA18, EDA25, EDA30, EDA31, EDA35, EDA36, EDA39, EDA4, EDA40, EDA5, EDA6, EDA9,
EDD1, EDF3, EDL2, EDL3, EDM2, EDR1, EDR2, EDS1, EDS5, eEF-1Bb1, EEL, EER5, EFR, EGL3, EGY1, EHD1, EHD2, EICBP.B, EIF2 ALPHA, EIF3C, EIF4A-2, EIF4B1, EIF4B2, EIF4E, eIFiso4G2,
EIL1, EIL2, EIL3, EIN2, EIR1, ELC, ELC-Like, ELF4-L1, ELF4-L2, ELF4-L4, ELF5A-1, ELI3-1, ELO3, ELP, EMB1030, EMB1075, EMB1135, emb1187, emb1211, EMB1241, EMB1270, emb1345, EMB140, emb1441, EMB1444,
EMB1467, emb1507, emb1579, EMB1674, EMB1895, emb1967, emb1974, EMB2016, EMB2024, EMB2247, EMB2271, EMB2279, EMB2296, emb2386, EMB2730, emb2737, emb2746, EMB2754, EMB2759, EMB2761, EMB2762, EMB2765, EMB2768, EMB2771, EMB2773,
EMB2799, EMB3101, EMB3103, EMB3108, EMB3114, EMB3127, EMB3129, EMB3131, EMB3141, EMB3142, EMB3144, EMB506, EME1B, EMF1, EML1, EML2, EMS1, ENGase85B, ENH1, ENO1, ENOC, ENODL11, ENODL16, ENODL22, ENODL8,
ENODL9, ENP, ENT7, EOL1, EPF2, ER, ERD1, ERD14, ERD15, ERD3, ERD4, ERD5, ERD9, ERDL6, ERF-1, ERF1, ERF104, ERF11, ERF13, ERF14, ERF15, ERF71, ERF73, ERL2, ERMO2,
ERO1, ERO2, ERS, Erv1, ESD4, ESE3, ESK1, ESL1, ESP, ESP4, ET2, ETC1, ETFQO, ETG1, ETO1, ETP1, ETP2, EX1, EX2, EXGT-A3, EXL2, EXL4, EXO70A2, EXO70D1, EXO70E1,
EXO70E2, EXO70G1, EXO70H1, EXO70H2, EXO70H3, EXO70H5, EXO70H7, EXO70H8, EXO84B, EXP3, EXPA11, EXPA15, EXPA2, EXPA4, EXPA8, EXPA9, EXPB1, FAAH, FAB1A, FAB1C, FAB1D, FACT, FAD2, FAD3, FAD6,
FAF1, FAF3, FAF4, FANCM, FAP2, FAR1, FAR5, FAR8, FAS1, FBA1, FBA2, FBA5, FBA6, FBA8, FBD1, FBH2, FBH3, FBH4, FBL17, FBP7, FBS3, FC1, FC2, FCLY, FD,
FdC2, FDM2, FER, FES1, Fes1A, Fes1B, FEZ, FH, FH6, FHL, FHY3, FIB4, FIS1B, FKBP15-1, FKF1, FLA10, FLA18, FLA7, FLP, FLP1, FLS1, FLS2, FLU, FMA, FMN/FHY,
FMO GS-OX1, FMO GS-OX2, FMO GS-OX5, FOLK, FOP1, FP3, FPA, FPF1, FQR1, FRA3, FRA8, FRB1, FRD3, FRL2, FRO1, FRO2, FRO8, FRS1, FRS11, FRS3, FRS7, FRU, FRUCT5, FT, FT1,
FTA, FTSH1, FTSH12, ftsh3, FTSZ1-1, FU, FUG1, FUM1, FUR1, FUS5, FUS6, FUS9, FUT12, FUT4, FUT6, FVE, FXG1, FYD, FYPP3, G3Pp1, G3Pp3, G3Pp5, G6PD1, G6PD2, G6PD4,
GA20OX3, GA20OX4, GA2OX2, GA2OX4, GA2OX7, GAD2, GAD3, GAE2, GAF1, GALK, GALS1, GALS2, GAMMA CA2, GAMMA-VPE, GAMT1, GAPC1, GAPC2, GAS41, GASA2, GAT1_2.1, GATA10, GATA11, GATA12, GATA13, GATA14,
GATA15, GATA19, GATA20, GATA4, GATA5, GATA9, GATB, GATL10, GATL3, GATL5, GATL6, GATL7, GAUT11, GAUT12, GAUT13, GAUT2, GAUT4, GAUT7, GB1, GB2, GBF3, GBF6, GC1, GC2, GC5,
GCL1, GCN2, GCP4, GCS1, GCT, GDC1, GDH2, GDH3, GDPD2, GDPD3, GDPD5, GDPD6, GDU2, GDU3, GDU5, GDU6, GDU7, GFAT, GGH1, GGH2, GGP1, GGT1, GGT2, GGT4, GH3.3,
GH3.4, GH3.9, GH9A1, GH9A4, GH9B13, GH9B17, GID1A, GIK, GIL1, GILP, GIP1, GLA1, GLC, GlcNAc1pUT1, GlcNAc1pUT2, GLDH, GLDP1, GLE1, GLK2, GLN1;4, GLP10, GLP4, GLP9, GLR2.5, GLR2.6,
GLR2.9, GLR3.5, GLTP2, GLU2, GMI1, GOA, GolS1, GolS2, GolS3, GolS6, GONST2, GOS12, GPAT2, GPAT5, GPAT6, GPAT7, GPAT9, GPP1, GPS1, GPT2, GPX2, GPX4, GPX6, GPX8, GR,
GR-RBP5, GRF2, GRF3, GRF4, GRF8, GRF9, GRIK2, GRL, GRP4, GRV2, GRXC2, GS1, GSA1, GSL04, GSL05, GSL1, GSL10, GSL11, GSO1, GSR 1, GSR2, GSTF9, GSTU10, GSTU11, GSTU14,
GSTU19, GSTU20, GSTU22, GSTU26, GSTU27, GSTZ1, GSTZ2, GT2, GT72B1, GTA2, GTB1, GTE6, GTE7, GulLO5, GUT2, GYRA, GYRB2, GYRB3, HA1, HA2, HA5, HA7, HAB1, HAC1, HAC5,
HAE, HAF01, HAG1, HAI1, HAI2, HAK5, HAM1, HAM2, HAM3, HAM4, HAP8, HAT14, HAT2, HAT22, HAT3.1, HB-1, HB-7, HB-8, HB16, HB18, HB2, HB21, HB22, HB23, HB26,
HB34, HB40, HB5, HB52, HB53, HB6, HBP1, HBP5, HCA2, HCF107, HCF136, HCF152, HCF164, HCF244, HCHIB, HCS1, HD2B, HDA15, HDA18, HDA7, HDA9, HDG1, HDG11, HDG4, HDS,
HEB1, HEB2, HEMA1, hemf2, HEMG2, HEN2, HERK2, HEXO1, HEXO3, HGO, HHP1, HHP4, HIPP22, HIPP25, HIR2, HISN6B, HIT1, HIT3, HK1, HK2, HK3, HKT1, HLS1, HMA2, HMA3,
HMA4, HMG, HMG1, HMGB1, HMGB2, HMGB3, HMGB5, HMGB6, HMT2, HMT3, HO3, HO4, Hop1, Hop2, HOS15, HPL1, HPT1, HR1, HR4, HRS1, HS1, HSBP, HSF3, HSFA1D, HSFA6B,
HSFB2A, HSFB3, HSFB4, HSL1, HSL2, HSP17.6II, HSP60-3A, HT1, HTA10, HTA7, HTB9, HUB2, HVA22C, HVA22F, HWS, HXK1, HYP1, IAA1, IAA10, IAA13, IAA14, IAA18, IAA19, IAA28, IAA29,
IAA30, IAA31, IAA7, IAR3, IBM1, IBR5, IBS1, ICE1, ICK1, ICK3, ICK5, ICK6, ICR1, ICU2, IDA, IDD11, IDD12, IDD2, IDD4, IDD5, IDD7, IDH-IV, IDL5, IDN2, IGMT5,
IGPD, IKU1, IKU2, ILA, ILL1, ILR1, ILR3, IMP4, IMPA-2, IMS2, INDH, INT1, INT2, INT3, iPGAM1, IPK1, IPK2a, IPS1, IPT2, IPT5, IQD1, IQD22, IQD25, IQD28, IQD30,
iqd32, iqd33, IREG1, IREG2, IRT3, ISA1, ISPD, ISU2, IWS1, J2, J3, J8, JAX1, JLO, JOSL, KAK, KAN, KAN2, KAT2, KAT5, KCO2, KCO3, KCS1, KCS11, KCS12,
KCS17, KCS3, KCS7, KCS9, KEA1, KEA2, KEA4, KEG, KIN10, Kin3, KINESIN-12B, KING1, KMS2, KNAT3, KOM, KRP2, KT1, KT5, KTF1, KU70, KUOX1, KUP11, KUP3, KUP5, KUP6,
KUP7, KUP9, La1, LAC5, LAC6, LAC7, LACS3, LACS4, LACS6, LACS7, LACS8, LACS9, LARP1a, LARP1c, LARP6a, LARP6b, LATE, LAX1, LBD11, LBD14, LBD16, LBD19, LBD24, LBD27, LBD32,
LBD35, LBD37, LBD38, LBD39, LBD5, LBD7, LBD8, LBO1, LCAT3, LCR10, LCR15, LCR29, LCR37, LCR40, LCR41, LCR42, LCR43, LCR5, LCR56, LCR71, LCV1, LDL3, LEA14, LEC1, LecRK-I.9,
LECRKA4.2, LEJ1, LEJ2, LETM2, LFR, LFY, LGT8, LGT9, LHCA1, LHCA4, LHCB4.1, LHCB4.2, LHCB4.3, LHT1, LHT7, LIF2, LIL3:2, LINC2, LINC3, LINC4, LIP1, LIS, LLG3, LNG2, LOG1,
LOG2, LOG3, LOG6, LOG7, LOH1, LOH2, LON2, LON3, LON4, LOS1, LOS2, LOV1, LOX1, LOX3, LOX4, LOX5, LPA1, LPA2, LPA66, LPAT2, LPAT4, LPP3, LPPgamma, LPR1, LpxA,
LpxK, LRR XI-23, LRS1, LRX2, LRX3, LSH10, LSH6, LSH7, LSH9, LSM6B, LSU2, LSU4, LTI78, LTO1, LTP6, LTPG2, LUH, LUL3, LUP2, LURE1.1, LURP1, LUT2, LWD2, LYK4, LYM2,
LZF1, MAA3, MAB1, MAC5B, MAC5C, MAD1, MAKR3, MAKR4, MAKR5, MAKR6, MAM1, MAML-4, MAN1, MAN7, MAP18, MAP1A, MAP1C, MAP65-1, MAP65-8, MAP65-9, MAPKKK14, MAPKKK15, MAPKKK16, MAPKKK17, MAPKKK18,
MAPKKK19, MAPKKK21, MAPKKK5, MAPKKK6, MAPKKK9, MAPR3, MBAC1, MBD10, MBD3, MBD8, MBR1, MC4, MC5, MC9, MCA1, MCC1, MCD1, MCM10, MCM2, MCM3, MCM4, MCM5, MCT1, MDAR4, MDH,
MDHAR, MDP40, MEA, MEB2, MEE13, MEE14, MEE15, MEE22, MEE23, MEE27, MEE3, MEE38, MEE39, MEE51, MEE53, MEE56, MEE65, MEF14, MEF18, MEF19, MEF20, MEF29, MEF8, MEI1, MEK1,
MEMB11, MENG, MES12, MES13, MES14, MES16, MES3, MET1, MET18, MFDX2, MGD1, MGD2, MGDC, MGL, MGP, MGP1, MGP2, MIA40, MIF2, MIF3, Mik, MIND, MIOX1, MIOX4, MIOX5,
MIR156a, MIR156c, MIR156e, MIR156h, MIR157a, MIR157c, MIR159b, MIR160a, MIR162a, MIR164a, MIR164b, MIR164c, MIR165a, MIR166f, MIR167a, MIR167b, MIR168a, MIR169e, MIR169f, MIR169g, MIR169i, MIR172a, MIR172b, MIR172d, MIR173,
MIR319a, MIR319b, MIR390a, MIR390b, MIR395c, MIR395f, MIR397a, MIR399a, MIR399b, MIR399c, MIR399d, MIR399e, MIR402, MIR403, MIR407, MIR408, MIR419, MIR447a, MIR447b, MIR775, MIR778, MIR780, MIR826a, MIR827, MIR835,
MIR839, MIR842, MIR846, MIR852, MIR857, MIR858a, MIRO2, MKK4, MKK7, MKK9, ML4, ML5, MLH1, MLO11, MLO13, MLO2, MLO3, MLO8, MLO9, MLP165, MLP31, mMDH2, MMT, MMZ2, MNP,
MOD1, MOL1, MOP10, MORF1, MORF4, MOS11, MOS14, MOS4, MOS7, MOT1, MP, MPK18, MPK4, MPK6, MPK7, MPPalpha, MRH1, MRH6, MRL7, MRN1, MRU1, MS2, MS5, MSBP1, mSFC1,
MSH5, MSH7, MSL2, MSL9, MSRA5, MSRB9, MSS1, MSS3, MT2B, MTM2, MTO1, MTO3, MTR4, MTSSB, MUB1, MUB2, MUB4, MUB6, MUG1, MUG7, MUR1, MUR4, MVD1, MYA1, MYA2,
MYB1, MYB102, MYB104, MYB105, MYB107, MYB108, MYB110, MYB111, MYB112, MYB114, MYB115, MYB117, MYB118, MYB12, MYB19, MYB22, MYB25, MYB28, MYB32, MYB34, MYB37, MYB4, MYB40, MYB41, MYB43,
MYB51, MYB55, MYB58, MYB59, MYB61, MYB62, MYB64, MYB65, MYB68, MYB69, MYB7, MYB70, MYB74, MYB77, MYB81, MYB82, MYB83, MYB87, MYB88, MYB9, MYB90, MYB97, MYC4, MYR2, NAC004,
NAC006, NAC007, NAC011, NAC014, NAC023, NAC024, NAC041, NAC047, NAC048, NAC049, NAC058, NAC062, NAC066, NAC074, NAC076, NAC077, NAC086, NAC096, NAC100, NAC103, NAC2, NAC3, NADK2, NADK3, NADP-ME1,
NADP-ME2, NADP-ME3, NAGK, NAI1, NAKR2, NAM, NAMT1, NAP, NAP1;1, NAP1;2, NAP1;3, NAPRT1, NARA5, NAS4, NAT7, NAXT1, NCBP, NCED2, NCED3, NCED9, NDA2, NDB1, NDB4, NDC1, NdhT,
NDL1, NDL2, NDL3, NDPK1, NDPK2, NDPK3, NEDD1, NEK2, NEK3, NEK6, Nek7, NET1A, NET1C, NET2D, NET3C, NET4B, NF-YA2, NF-YA3, NF-YA4, NF-YA5, NF-YA6, NF-YA7, NF-YA8, NF-YB5, NF-YC3,
NF-YC7, NF-YC9, NFC5, NFD1, NFD5, NFXL1, NFXL2, NGA3, NGA4, NHD2, NHL2, NHL3, NHL8, NHX1, NHX2, NHX4, NHX5, NHX6, NIA2, NIC3, NIG1, NIK1, NIK2, NIMIN-3, NIMIN1,
NIP1, NIP1;2, NIP2, NIP2;1, NIP3;1, NIP4;1, NIP4;2, NIP6;1, NIT1, NIT2, NLA, NLP7, NMNAT, NMT1, NOI, NOXY2, NOXY38, NP1, NP2, NP3, nPAP, NPC2, NPC3, NPC4, NPC6,
NPH3, NPQ7, NPR1, NPR4, NPY2, NPY3, NPY5, NQR, NRAMP2, NRAMP5, NRPA1, NRPA2, NRPB10, NRPB3, NRPB4, NRPB6B, NRPB8A, NRPB8B, NRPD1A, NRPD1B, NRPD2B, NRS/ER, NRT1.1, NRT1.5, NRT1.6,
NRT1.7, NRT1.8, NRT2.2, NRT2.3, NRT2.4, NRT2.5, NRT2.6, NSL1, NST1, NTL, NTL9, NTT, NTT1, NUC-L2, NUDT10, NUDT11, NUDT16, NUDT24, NUDT8, NUDT9, NUDX14, NUDX23, NUDX25, NUDX26, NUP1,
NUP155, OASC, OBP2, OBP3, OCT1, OCT4, OCT6, OEP16-1, OFP13, OFP6, OFP7, OLEO3, OMR1, OMT1, OPR2, OPR3, OPS, OPT1, OPT2, OPT7, OPT8, OPT9, ORA47, ORC3, ORP1A,
ORP1C, ORP1D, ORP2A, ORP4C, OS9, OST1, OTLD1, OTP80, OTP81, OTP82, OTP87, OTS2, OVA1, OVA9, OXP1, OXS2, OXS3, OZF1, P4H5, P5CR, P5CS1, PA200, PAA1, PAA2, PAB1,
PAB4, PAB6, PAB7, PAC1, PAD4, PAE1, PAE2, PAF1, PAH1, PAH2, PAHX, PAKRP1, PAL1, PAL3, PANK2, PAO1, PAO4, PAP1, PAP10, PAP11, PAP12, PAP13, PAP14, PAP16, PAP17,
PAP18, PAP19, PAP2, PAP21, PAP24, PAP25, PAP26, PAP28, PAP3, PAP5, PAP6, PAP7, PAP8, PARC6, PARG2, PARVUS, PAT2, PATL1, PATL2, PBB2, PBC2, PBD1, PBD2, PBP1, pBRP2,
PC-MYB1, PCB2, PCME, PCN, PCNA1, PCNA2, PCR11, PCS2, PDCB4, PDCB5, PDE345, PDF2, PDF2.5, PDIL1-2, PDIL5-3, PDIL5-4, PDK, PDLP2, PDLP3, PDLP7, PDS3, PDV1, PECT1, PELPK1, PEN1,
PEN3, PEP, PEPC1, PEPKR2, PEPR1, PEPR2, PERK10, PERK11, PERK12, PERK6, PERK7, PES2, PEX1, PEX11A, PEX11B, PEX11C, PEX14, PEX19-1, PEX3, PEX3-1, PEX4, PFA-DSP1, PFA-DSP2, PFA-DSP3, PFA-DSP4,
PFA-DSP5, PFD1, PFD3, PFK5, PFK7, PFT1, PG1, PGAZAT, PGDH, PGK, PGL5, PGM, PGM2, PGM3, PGP10, PGR3, PGSIP1, PGSIP3, PHB3, PHB5, PHF1, PHI-1, PHO1, PHO1;H1, PHO2,
PHOS34, PHOT1, Phox1, Phox2, Phox3, PHP, PHS1, PHS2, PHT1;1, PHT1;2, PHT1;3, PHT1;4, PHT1;5, PHT1;6, PHT1;8, PHT3;1, PHT3;2, PHT4;1, PHT4;3, PHV, PHYB, PHYC, PI4K GAMMA 7, PID2, PIF4,
PIN1, PIN1AT, PIN7, PIP, PIP2;4, PIP2A, PIP3, PIP5K9, PIPK11, PIR121, PIRL6, PIRL7, PIS2, PIT1, PK1, PK1B, PKp3, PLA2-BETA, PLA2-GAMMA, PLAT3, PLC1, PLC2, PLC4, PLC5, PLC8,
PLC9, PLDALPHA1, PLDALPHA3, PLDDELTA, PLDEPSILON, PLDGAMMA1, PLDP1, PLDP2, PLL1, PLL3, PLL4, PLL5, PLP3b, PLP4, PLR1, PLSP1, PMAT1, PMAT2, PMD1, PMD2, PMDH1, PME1, PME61, PMEAMT, PMEI5,
PMI1, PMS1, PMSR2, PMSR4, PMT1, PMT2, PNC2, PNM1, PNP-A, PnsB2, PnsB3, POK2, POLA3, POLGAMMA2, POP2, POP4, PP2-A11, PP2-A14, PP2-A15, PP2-A2, PP2-A3, PP2-A7, PP2-B1, PP2-B13, PP2-B4,
PP2-B5, PP2A-1, PP2A-2, PP2C5, PP2C52, PP2C74, PP2CA, PP7, PPa3, PPa4, PPa5, PPAN, PPC1, PPC2, PPC3, PPCK1, PPCK2, PPI2, PPK1, PPOX, PPX1, PR1, PR5K, PRA1.A3, PRA1.F4,
PRA1.H, PRA7, PRAF1, PRD1, PRE5, PREP1, PRF1, PRK, PRK4, PRK5, PRL, PRL1, PRMT4A, PRMT7, PRN, PRORP1, PRORP2, PRORP3, PROT1, ProT3, PRP4, PRP40A, PRP40C, PRPL28, PRR1,
PRS2, Prx37, PRXCB, PRXIIF, PRXQ, PS2, PSAD-2, PSAH-1, PSAH2, PSAL, PSAN, PSAT, PSBP-2, PSBY, PSK4, PSK6, PSKR1, PSRP3/2, PSY, PSY1, PTAC12, PTAC14, PTAC17, PTAC5, PTAC6,
PTEN1, PTI1-4, PTM, PTP1, PTR1, PUB12, PUB13, PUB14, PUB17, PUB18, PUB19, PUB23, PUB24, PUB29, PUB39, PUB43, PUB8, PUB9, PUCHI, PUM1, PUM11, PUM16, PUM22, PUM4, PUM7,
PUM8, PUP1, PUP14, PUP15, PUP19, PUP4, PUP5, PUR2, PUR4, PUT2, PUX2, PWD, PWP2, PXN, PYD1, PYD4, PYE, PYK10, PYL1, PYL10, PYL12, PYL3, PYL4, PYL6, PYL7,
PYM, PYR1, PYRB, PyrD, PYRD, QQT2, QRT1, QRT3, QS, QSOX1, QUA1, QUA3, QUL1, QWRF8, RAB1A, RAB28, RAB7A, RAB8, RAB8C, RABA1f, RABA2c, RABA4B, RABA4C, RABA5b, RABG3A,
RABG3c, RABG3d, RABG3E, RABH1d, RAC10, RAC3, RAD23A, RAD23D, RAD52-1, RAD52-2, RALFL13, RALFL15, RALFL18, RALFL34, RALFL5, RALFL9, RAN-1, RAN1, RAN2, RAN3, RAP2.11, RAP2.2, RAP2.4, RAPTOR1, RARE1,
RAS1, RAV1, RAX2, RBCS2B, RBCS3B, RBL1, RBL10, RBL2, RBL5, RBL6, RBOH F, RBOHA, RBOHD, RBP-DR1, RBP31, RBP45A, RBP47C, RBR1, RCA, RCAR3, RCF3, RCI2A, RCI3, RCK, RD21A,
RD22, RDM1, RDR2, RDUF1, RECA2, RECQL2, REME1, REP, RER1B, REV, RFC3, RFI2, RFL1, RFO1, RFR1, RGE1, RGL1, RGLG1, RGLG2, RGLG3, RGP1, RGP2, RGP5, RGTA1, RGTB1,
RH1, RH39, RHA1A, RHA2B, RHA3A, RHA3B, RHD1, RHD4, RHF2A, RHS12, RHS13, RHS16, RHS19, RHS8, RIC5, RIC7, RIK, RIN13, RIP1, RIP2, RIP3, RIPK, RKD5, RKF1, RKP,
RL2, RL4, RL6, RLF, RLK, RLK1, RLK4, RLK902, RLM1, RLP12, RLP13, RLP14, RLP16, RLP18, RLP20, RLP21, RLP22, RLP27, RLP30, RLP37, RLP45, RLP46, RLP48, RLP50, RLP55,
RLP56, RLP7, RLP9, RLT2, RNEE/G, RNR2A, RNR2B, RNS1, RNS2, ROC1, ROC2, ROC5, ROL5, ROP10, ROPGEF1, ROPGEF2, ROPGEF4, ROPGEF7, ROPGEF8, ROT3, ROXY2, RPA, RPA2, RPA70B, RPE,
RPF2, RPL18AA, RPL34, RPL3B, RPN1B, RPN5B, RPN8A, RPS1, RPS10, RPS13A, RPS18C, RPS4, RPS5A, RPS5B, RPS6, RPT2, RR10, RR14, RR16, RR19, RR2, RR22, RR24, RR3, RR5,
RRC1, RRP41L, RRTF1, RS31a, RS40, RSH3, RSL2, RSW10, RSZ22, RTFL1, RTFL11, RTFL12, RTFL15, RTFL17, RTFL20, RTFL21, RTFL22, RTFL4, RTFL6, RTFL8, RTL1, RTM1, RTM3, RTNLB3, RUG1,
RUG3, RUL1, RUP2, RWA4, RXW8, S6K2, SAC3A, SAC9, SAD2, SADHU1-2, SAG101, SAG12, SAG13, SAG18, SAG21, SAG24, SAM-2, SAM1, SAMBA, SAMC2, SAP7, SAR1, SAT32, SAUR28, SAUR36,
SBE2.1, SBE2.2, SBH1, SBI1, SBP1, SBP2, SBP3, SBT1.3, SBT4.13, SBT5.4, SC35, SCA3, SCAMP3, SCL1, SCL14, SCL3, SCL33, SCL5, SCL8, SCN1, SCO1, SCO3, scpl1, SCPL12, scpl18,
scpl20, scpl21, scpl22, scpl23, scpl29, scpl30, SCPL32, scpl35, scpl39, SCPL43, scpl47, SCPL49, SCPL51, SCPL7, SCRL12, SCRL15, SCRL16, SCRL20, SCRL23, SCRL27, SCRL3, SCRL4, SCRL9, SD1-29, SD2-5,
SDD1, SDE3, SDE5, SDG11, SDG14, SDG2, SDG25, SDG40, SDH4, SDH6, SDH7, SDN2, SDP6, SDR3, SDR4, SDS, SDT, SE, SEC, SEC10, SEC14, SEC1B, SEC5A, SEC61 BETA, SEC8,
SEP2, SERAT2;1, SERK1, SERK4, SERK5, SERPIN1, SESA4, SETH5, SETH6, SEU, SEX1, SEX4, SFH3, SFP2, SFR2, SGP2, SHA1, SHB1, SHL1, SHM6, SHN1, SHOC1, SHOT1, SHP1, SHR,
SHS1, SHT, SHW1, SIB1, SIGE, SIM, SIP1;2, SIP1A, SIP2, SIP3, SIR, SIRANBP, SIS, SIS3, SIZ1, SK20, SK32, SK5, SKIP3, SKIP4, SKP1, SKP2A, SKP2B, sks12, SKS2,
sks4, sks5, SKU5, SLD1, SLD2, SLD5, SLO1, SLP2, SLP3, SMAP1, SMB, SMO1-1, SMP2, SMT1, SMT2, SMU1, SMU2, SNAP29, SNC4, SNF4, SNF7.1, SNF7.2, SNI1, SNL3, SNL4,
SNL6, SNOR77, SNRK2-8, SNRK2.10, SNRK2.2, SNRK2.3, SNRK2.4, SNZ, SOB3, SOB5, SOBER1, SOBIR1, SOG1, SOL1, SON1, SOS1, SOS2, SOS3, SOS4, SOT12, SOT17, SP1L4, SPD1, SPDS2, SPHK1,
SPI, SPL1, SPL7, SPO11-2, SPP, SPP2, SPPA, SPPL3, SPR1, SPS1F, SPS2, SPS2F, SPS3F, SPT, SPX1, SPX2, SPX4, SQD1, SQD2, SQS1, SR1, SR45a, SRF2, SRF3, SRF6,
SRG3, SRO1, SRO3, SRO4, SRO5, SRPK4, SRS2, SRS4, SRT2, SS1, SS2, SS3, SS4, SSN2, SSP4b, STH, STI, STIPL1, STK, STL2P, STM, STN7, STOP1, STP1, STP12,
STP14, STP2, STP6, STS, STY17, STY2, STZ, SUA, SUB, SUC2, SUFE2, SULTR1;1, SULTR1;2, SULTR1;3, SULTR3;1, SULTR3;4, SULTR4;2, SUS2, SUS3, SUS4, SUS5, SUT2, SUV2, SUVH1, SUVH2,
SUVH6, SUVH9, SUVR4, SVL2, SVR3, SWA1, SWEET10, SWEET11, SWEET12, SWEET2, SWEET3, SWEET7, SWEETIE, SWI3C, SWN, SYD, SYN1, SYN4, SYNC1, SYP121, SYP123, SYP125, SYP131, SYP21, SYP23,
SYP31, SYP72, TAA1, TADA, TAF2, TAF4B, TAFII15, TAG1, TAO1, TAPX, TAR2, TAS1A, TAS1B, TAS1C, TAS2, TAS3, TAS3b, TAT7, TBL1, TBL11, TBL15, TBL16, TBL18, TBL2, TBL21,
TBL23, TBL24, TBL26, TBL3, TBL32, TBL38, TBL39, TBL4, TBL45, TBL6, TBL7, TBP1, TCH2, TCH3, TCP12, TCP14, TCP17, TCP2, TCP8, TCTP, TCX2, TDR1, TDT, TDX, TED3,
TED4, TEL1, TEL2, TERT, TES, TET10, TET13, TET3, TET5, TET9, TFL2, TGA1, TGA3, TGA9, TGG3, TH1, TH8, THA1, THE1, THH1, THI2.1, THI2.2, THO2, THO7, TIFY7,
TIL, TIL1, TIL2, TIM, TIN1, TINY2, TIP, TIP1, TIP2, TIR1, TK1a, TKL, TLP-3, TLP1, TLP11, TLP3, TLP5, TLP7, TLP8, TMAC2, TMK1, TMM, TMT2, tny, TOC1,
TOC132, TOC33, TOC34, TOC64-V, TOM20-3, TOM3, TON1B, TOP1ALPHA, TOP3A, TOPII, TOPP6, TOPP8, TOPP9, TOR, TPC1, TPD1, TPI, TPK2, TPP, TPP2, TPPH, TPPI, TPPJ, TPR1, TPR13,
TPR15, TPR16, TPR2, TPR3, TPR7, TPS04, TPS10, TPS11, TPS12, TPS14, TPS2, TPS8, TPS9, TPX1, TPX2, TRB1, TRB2, TRB3, TRFL1, TRFL2, TRFL6, TRFL7, TRH1, TRIP-1, TRM11,
TRM13, TRM14, TRM17, TRM20, TRM21, TRM23, TRM24, TRM25, TRM26, TRM27, TRM34, TRM4, TRN2, TROL, TRP1, TRX z, TRX5, TRY, TRZ3, TSA1, TSB1, TSBtype2, TSK, TT1, TT10,
TT16, TT2, TT7, TTA1, TTA2, TTG1, TTL, TTL1, TTL4, TTN5, TUA2, TUA4, TUB2, Tudor1, Tudor2, TUF, TWD1, ty2, U2.7, U2AF35B, U49.1, UAH, UBC10, UBC13, UBC17,
UBC19, UBC20, UBC23, UBC30, UBC31, UBC33, UBC36, UBC37, UBC8, UBP1, UBP10, UBP15, UBP16, UBP17, UBP19, UBP2, UBP20, UBP21, UBP6, UBP7, UBP8, UBP9, UBQ1, UBQ10, UBQ14,
UBQ3, UBQ5, UBQ7, UCC3, UCH3, UCL1, UCN, UCNL, UCP5, UDG4, UEV1D-4, UGD3, UGE2, UGP1, UGP2, UGP3, UGT71C2, UGT71C3, UGT72E2, UGT73D1, UGT75B1, UGT75B2, UGT76D1, UGT78D2, UGT84A2,
UGT84A3, UGT85A3, UGT87A2, UK/UPRT1, UKL2, ULP1D, UMAMIT11, UMAMIT12, UMAMIT14, UMAMIT17, UMAMIT19, UMAMIT24, UMAMIT25, UMAMIT29, UMAMIT30, UMAMIT33, UMAMIT36, UMAMIT37, UMAMIT38, UMAMIT39-psi, UMAMIT42, UMAMIT43-psi, UMAMIT46, UND, UNE14,
UNE17, UP6, UPB1, UPF3, UPL4, UPL6, UPL7, UPS1, UPS2, URH1, URH2, URO, USP, USPL1, UTR3, UTR5, UTR6, UVH3, UVI4, UVR8, UXS5, VAB1, VAB2, VAG2, VAL3,
VAM3, VAMP711, VAMP712, VAMP713, VAMP723, VAP27-1, VAP27-2, VAT1, VATG3, VDD, VEL1, VEL2, VEP1, VFB1, VFB2, VGT1, VHA-A1, VHP2;2, VIN3, VIP2, VIT1, VLN1, VLN4, VLN5, VOZ2,
VP2, VPS15, VPS20.2, VPS26A, VPS26B, VPS28-1, VPS35C, VRN2, VRN5, VSP2, VTC2, VTC4, VTC5, VTI1B, WAG2, WAK3, WAVE2, WIH1, WIH2, WIH3, WIP2, WIT1, WNK2, WNK4, WOL,
WOX1, WOX11, WOX2, WOX8, WPP1, WPP3, WR3, WRI1, WRKY12, WRKY13, WRKY14, WRKY15, WRKY18, WRKY19, WRKY2, WRKY22, WRKY27, WRKY3, WRKY30, WRKY31, WRKY39, WRKY41, WRKY45, WRKY47, WRKY53,
WRKY54, WRKY57, WRKY58, WRKY61, WRKY65, WRKY67, WRKY70, WRKY71, WRKY9, WRR4, WSD1, WSIP2, XBAT31, XBAT32, XBAT33, XBAT35, XBCP3, XCP1, XCT, XDH1, XDH2, XEG113, XIA, XIB, XID,
XIE, XIF, XIG, XIH, XIP1, XK-1, XLG2, XND1, XPO1A, XRCC2, XRI1, XTH1, XTH10, XTH11, XTH14, XTH16, XTH17, XTH19, XTH20, XTH26, XTH28, XTH30, XTH32, XTH4, XTH7,
XTR6, XXT3, XXT4, XYL4, YAK1, YAO, YCF37, YLS7, YLS8, YSL1, YSL2, YSL7, YSL8, YUC10, YUC2, YUC3, YUC4, YUC5, YUC6, YUC8, YY1, ZAT11, ZAT7, ZCF125, ZCF37,
ZDS, ZFN3, ZFP2, ZFP5, ZFWD1, ZIF1, ZIFL2, ZIM, ZIP11, ZIP2, ZIP4, ZIP5, ZIP7, ZIP8, ZPR3, ZPR4, ZTL, ZW18, ZW2
